anatomical structure formation involved in morphogenesis (GO:0048646)
Rattus norvegicus, miEAA, GO Annotations indirect mature

microRNAs (2):
- rno-miR-30b-5p
- rno-miR-19b-3p
